ribosomal small subunit biogenesis
Mus musculus, miEAA, miRPathDB GO Biological process mature

microRNAs (3):
mmu-miR-222-3p, mmu-miR-206-3p, mmu-miR-1a-3p
